negative regulation of metanephric mesenchymal cell migration
Macaca mulatta, Gene Ontology annotations

Any process that stops, prevents or reduces the frequency, rate or extent of metanephric mesenchymal cell migration.

Identifier: GO:2000590
Parent terms: is a negative regulation of cell migration; is a negative regulation of metanephros development; is a regulation of metanephric mesenchymal cell migration
Regulates: negatively regulates metanephric mesenchymal cell migration
Aspect: biological process
Evidence codes: IEA electronic annotation; ISS sequence or structural similarity

Genes annotated directly (1):
- ADIPOQ (adiponectin, C1Q and collagen domain containing): involved in, IEA; ISS
